Organism: Caenorhabditis elegans
Source: Gene Ontology annotations
Aspect: cellular component
Evidence codes: IBA biological aspect of ancestor; IDA direct assay; IEA electronic annotation; ISS sequence or structural similarity

Genes annotated directly (3):
- F47F2.1: part of, IBA
- kin-1: part of, IBA; ISS PMID:9299544
- kin-2: part of, IDA PMID:2303451; IEA; IBA

GO term: cAMP-dependent protein kinase complex
An enzyme complex, composed of regulatory and catalytic subunits, that catalyzes protein phosphorylation. Inactive forms of the enzyme have two regulatory chains and two catalytic chains; activation by cAMP produces two active catalytic monomers and a regulatory dimer.
Identifier: GO:0005952
Synonyms: 3',5' cAMP-dependent protein kinase complex; 3',5'-cAMP-dependent protein kinase complex; adenosine 3',5'-cyclophosphate-dependent protein kinase complex; cyclic AMP-dependent protein kinase complex
Parent terms: is a intracellular protein-containing complex; is a serine/threonine protein kinase complex
